# Amelia, Autosomal Recessive

Organism: Homo sapiens
Source: Rat Genome Database disease ontology annotations
Evidence codes: IAGP association of genotype and phenotype

Genes annotated directly (1):
- TBX4 (T-box transcription factor 4): IAGP from OMIM; IAGP from ClinVar PMID:25741868

Identifier: DOID:9005155
Synonyms: PAPPAS; posterior amelia with pelvic and pulmonary hypoplasia syndrome
Parent terms: is a Ectromelia
